positive regulation of autophagosome assembly
Gallus gallus, Gene Ontology annotations

Any process that activates or increases the frequency, rate or extent of autophagic vacuole assembly.

Identifier: GO:2000786
Synonyms: positive regulation of autophagic vacuole assembly; positive regulation of autophagosome biosynthesis; positive regulation of autophagosome formation
Parent terms: is a positive regulation of macroautophagy; is a positive regulation of vacuole organization; is a positive regulation of organelle assembly; is a regulation of autophagosome assembly
Regulates: positively regulates autophagosome assembly
Aspect: biological process
Evidence codes: IBA biological aspect of ancestor; IEA electronic annotation

Genes annotated directly (1):
- SNX4 (sorting nexin 4): involved in, IBA; IEA

Genes annotated directly: involved in, IEA (10):
- ATM (ATM serine/threonine kinase)
- LRSAM1 (leucine rich repeat and sterile alpha motif containing 1)
- ELAPOR1 (endosome-lysosome associated apoptosis and autophagy regulator 1)
- PIP4K2A (phosphatidylinositol-5-phosphate 4-kinase type 2 alpha)
- SNX7 (sorting nexin 7)
- USP33 (ubiquitin specific peptidase 33)
- PIP4K2C (phosphatidylinositol-5-phosphate 4-kinase type 2 gamma)
- RAB3GAP2 (RAB3 GTPase activating non-catalytic protein subunit 2)
- SNX18 (sorting nexin 18)
- TRIM32 (tripartite motif containing 32)
